ICA1
Homo sapiens, Harmonizome dataset Pathway Commons Protein-Protein Interactions

islet cell autoantigen 1, 69kDa. This gene encodes a protein with an arfaptin homology domain that is found both in the cytosol and as membrane-bound form on the Golgi complex and immature secretory granules. This protein is believed to be an autoantigen in insulin-dependent diabetes mellitus and primary Sjogren's syndrome. Several transcript variants encoding two different isoforms have been found for this gene. [provided by RefSeq, Feb 2013] (NCBI Entrez Gene Database, 3382)

Link: http://www.ncbi.nlm.nih.gov/gene/3382
Set type: interacting protein
Association: protein-protein associations from low-throughput or high-throughput protein-protein interaction data
Measurement: association by data aggregation

Genes (6):
MKKS, CNTF, EXOC5, MYC, KRT33B, STK16
